# Young Simpson syndrome

Organism: Homo sapiens
Source: Enrichr library Rare Diseases AutoRIF ARCHS4 Predictions
Set type: genes associated with a disease
Resource: https://amp.pharm.mssm.edu/geneshot/

Genes (200):
TNPO2, EIF4B, PABPC1, PCBP2, ARHGEF12, SSRP1, PRPF8, VARS1, URB1, XDH, KDM3B, HCFC1, ACACA, TCF3, HYOU1, TRIO, ZNF609, FAM168A, CTIF, SREBF2, MAP4, SNRNP200, IPO7, CARM1, HTT,
ARHGAP35, ZFYVE9, HNRNPA3, EIF4G1, NCKAP1, BLTP2, INPPL1, UBP1, SUPT6H, SENP3, PRRC2B, KHSRP, YBX1, CSN3, CLTC, ATXN2L, ACTN4, CIT, UBTF, TRIM28, STRN4, ANKRD52, HDLBP, NEURL4, HNRNPL,
ACIN1, ESYT2, TNRC18, SPTBN1, LMNB2, CNOT12, EP400, UBE3C, RP11-958N24.1, PRKDC, LARP1, DOCK1, EEF2, CCAR2, NCOR2, TCF20, EIF3A, SMARCC2, PRR12, GTF2I, BTN1A1, SKI, CNOT1, ATN1, GNB1,
YES1, TEAD1, RIMS4, ARHGAP21, SRCAP, TRRAP, TSSK5P, FBXL19, SRRM2, HDGF, SCRIB, POM121, AP3D1, FAM168B, MTOR, HNRNPU, CHD3, NUP205, APP, ATXN7L3, RAI1, RCC2, YLPM1, ZFP91, MTSS2,
AFF4, ADGRL1, MPRIP, ILF3, ELF5, SYNGAP1, CANX, PANK3, HUWE1, SBF1, LRRC59, DAB2IP, TOMM20, TAF15, DYNC1H1, MTCL2, HNRNPUL1, NACC1, SLC4A2, DVL3, NDST1, INCENP, UBR4, YWHAG, IHH,
MTA1, CLUH, CIZ1, FUBP3, STRN, DDB1, CSN1S2AP, DAG1, CIC, AKT1, POLE, GTF3C1, LRPPRC, TAOK2, INTS1, NSD1, SFPQ, ABL1, CSN2, NFE2L1, CDC42BPB, PRRC2A, PI4KA, NUMA1, GCN1,
INHBB, SCRN1, SMG5, KPNB1, MLEC, NUP153, ZC3H7B, GATAD2A, HIRA, LALBA, POLR2A, U2AF2, XPOT, CAD, KDM5C, RAD23B, CHRDL2, CIDEA, RPTOR, AP2B1, ACLY, UBFD1, POLR1A, GPR107, NOP9,
CAPRIN1, RAB11FIP5, CLIP2, PTPRS, FKBP4, SPTAN1, SLC7A1, HERC2, EIF3B, UPF1, HSPG2, ZNF664, TM9SF3, GANAB, PTBP1, HS6ST1, ARF3, PRPF19, PIEZO1, CKAP5, AARS1, MEGF8, CSN1S1, PKD1P1, CHD4
